Organism: Mus musculus
Source: Gene Ontology annotations
Aspect: cellular component
Evidence codes: IEA electronic annotation; ISO sequence orthology

Genes annotated directly (1):
- Apoe (apolipoprotein E): part of, IEA; ISO

GO term: chylomicron remnant
A lipoprotein particle that is derived from a mature chylomicron particle by the removal of triglycerides from the chylomicron core by lipoprotein lipase and the subsequent loss of surface components. It characteristically contains apolipoprotein E (APOE) and is cleared from the blood by the liver.
Identifier: GO:0034360
Parent terms: is a chylomicron
